GO term: glutamate receptor signaling pathway
Species: Gallus gallus
Database: Gene Ontology annotations
Description: The series of molecular signals initiated by the binding of glutamate to its receptor on the surface of a target cell, and ending with the regulation of a downstream cellular process, e.g. transcription.
Identifier: GO:0007215
Synonyms: glutamate signaling pathway; glutamate signalling pathway
Parent terms: is a cell surface receptor signaling pathway
Child terms with annotated genes: G protein-coupled glutamate receptor signaling pathway (13); ionotropic glutamate receptor signaling pathway (15)
Aspect: biological process
Evidence codes: IEA electronic annotation

Genes annotated directly (3):
- GRIK3 (glutamate ionotropic receptor kainate type subunit 3): involved in, IEA
- PLCB1 (phospholipase C beta 1): involved in, IEA
- SLC1A1 (solute carrier family 1 member 1): involved in, IEA

Further genes annotated to more specific terms (26):
GRM2, GRM7, GRM5, GRIK4, GRM4, HOMER1, GRIN1, GRIN2C, GRIN3A, FYN, GRIA2, KBP, A0A8V0YDX3, GRID2, GRIN3B, TRPM1, GRM3, GRIA4, GRM1, GRM8, HOMER2, HOMER3, GRIN2B, GRIA1, GRIK1,
GRIN2A
